Structure: liver (part 10 of 12)
Species: Mus musculus
Database: Alliance of Genome Resources curated wild-type expression
Identifier: EMAPA:16846
Parent terms: is a organ; part of liver and biliary system
Child terms with annotated genes: hepatic duct intrahepatic part (1); liver parenchyma (84); liver lobe (445); liver vasculature (43); biliary ductule (1)
Aspect: anatomical structure

Genes expressed here, continued:
- Rdh1: (TS22, RNA in situ) PMID:11562362; (TS28, RT-PCR) PMID:15765518; 1 more
- Rdh16: (TS28, RT-PCR) PMID:15765518; (TS22, RNA in situ) PMID:14681479
- Rdh19 (retinol dehydrogenase 19): (TS28, northern) PMID:12855677
- Rdh5: (TS18, RNA in situ) PMID:9539749; (TS28, northern) PMID:9539749; 2 more
- Rdh7: (TS28, northern) PMID:10876094; (TS28, RT-PCR) PMID:10876094; 2 more
- Rdx: (TS28, knock-in reporter) PMID:24194600
- Recql4 (RecQ protein-like 4): (TS28, northern) PMID:19720120; (TS22, RNA in situ) PMID:14681479
- Redic1: (TS28, RT-PCR) PMID:37612290
- Redrum: (TS19, RT-PCR) PMID:29237115; (TS17, RNA in situ) PMID:29237115; 10 more
- Reep5: (TS28, RT-PCR) PMID:22260730; (TS22, RT-PCR) PMID:22260730; 2 more
- Reep6 (receptor accessory protein 6): (TS23, RNA in situ) PMID:21267068; (TS17, RNA in situ) PMID:17576135
- Rela: (TS21, immunohistochemistry) PMID:10702415; (TS24, western) PMID:10702415; 10 more
- Relb (Relb proto-oncogene, NFKB subunit): (TS22, northern) PMID:10077625
- Reln: (TS22, RNA in situ) PMID:14681479; (TS20, RNA in situ) PMID:9337136; 1 more
- Ren1: (TS19, RT-PCR) PMID:19998061; (TS20, RT-PCR) PMID:19998061; 3 more
- Rer1: (TS28, western) PMID:30260951; (TS28, knock-in reporter) PMID:24194600
- Rest (RE1-silencing transcription factor): (TS27, RT-PCR) PMID:24861183; (TS22, RT-PCR) PMID:24861183; 2 more
- Ret: (TS28, RT-PCR) PMID:25839327; (TS28, RT-PCR) PMID:12884298
- Retnla: (TS28, northern) PMID:11209052
- Retnlb: (TS28, northern) PMID:11209052
- Retreg1 (reticulophagy regulator 1): (TS28, northern) PMID:19838196
- Retreg2 (reticulophagy regulator family member 2): (TS22, RNA in situ) PMID:19838196; (TS23, RNA in situ) PMID:21267068; 1 more
- Retreg3: (TS22, RNA in situ) PMID:19838196; (TS28, northern) PMID:19838196
- Retsat: (TS28, knock-in reporter) PMID:24194600
- Rev3l (REV3 like, DNA directed polymerase zeta catalytic subunit): (TS28, knock-in reporter) PMID:24194600
- Rfc1: (TS28, knock-in reporter) PMID:24194600
- Rfc3: (TS24, RNA in situ) PMID:15226823
- Rfesd: (TS23, RNA in situ) PMID:21267068; (TS18, immunohistochemistry) PMID:17049929
- Rffl (ring finger and FYVE like domain containing protein): (TS28, RT-PCR) PMID:12383505
- Rfx2: (TS22, RNA in situ) PMID:14681479
- Rfx4: (TS28, northern) PMID:12925582
- Rfx6: (TS19, RNA in situ) PMID:20059953
- Rfx7: (TS22, RNA in situ) PMID:14681479
- Rgcc: (TS23, RNA in situ) PMID:21267068
- Rgl2: (TS22, northern) PMID:8710374; (TS28, northern) PMID:8710374; 2 more
- Rgl3: (TS28, northern) PMID:10869344
- Rgn (regucalcin): (TS22, RNA in situ) PMID:14681479; (TS22, RT-PCR) PMID:33549889; 3 more
- Rgp1: (TS28, knock-in reporter) PMID:24194600
- Rgs18: (TS22, northern) PMID:11563974
- Rgs2: (TS28, RT-PCR)
- Rgs3: (TS28, RT-PCR) PMID:12036301; (TS28, northern) PMID:12036301
- Rgs4: (TS28, knock-in reporter); (TS28, RT-PCR)
- Rgs5: (TS28, knock-in reporter); (TS28, RT-PCR)
- Rhag: (TS22, RNA in situ) PMID:14681479
- Rhbdd2: (TS28, northern) PMID:23386608
- Rhbdf1: (TS22, RT-PCR) PMID:7589805; (TS28, northern) PMID:8838797
- Rhbdl2: (TS28, RT-PCR) PMID:31202927
- Rhd: (TS22, RNA in situ) PMID:14681479; (TS28, northern) PMID:10495887
- Rhoa: (TS28, western) PMID:21880919
- Rhobtb1: (TS28, northern) PMID:12426103
- Rhobtb2: (TS28, northern) PMID:12426103
- Rhobtb3: (TS28, northern) PMID:12426103
- Rhod: (TS28, RT-PCR)
- Rhox4b: (TS18, RT-PCR) PMID:14648851
- Rhox5: (TS23, RNA in situ) PMID:21267068; (TS22, RNA in situ) PMID:14681479
- Rhpn2: (TS28, RT-PCR) PMID:31202927
- Rian: (TS23, RNA in situ) PMID:21305344; (TS23, RNA in situ) PMID:21855964; 10 more
- Ric8a: (TS21, RT-PCR) PMID:17431699; (TS28, RT-PCR) PMID:17431699; 1 more
- Rida: (TS23, RNA in situ) PMID:21267068; (TS28, RT-PCR)
- Rilp: (TS28, knock-in reporter) PMID:24194600
- Rimkla: (TS28, northern) PMID:21454531; (TS28, RT-PCR) PMID:21454531
- Rin3: (TS28, knock-in reporter) PMID:24194600
- Ring1 (ring finger protein 1): (TS28, RT-PCR) PMID:15112104
- Rint1: (TS28, knock-in reporter) PMID:24194600
- Ripk1: (TS21, western) PMID:31519886; (TS20, immunohistochemistry) PMID:21368761; 1 more
- Ripk3: (TS28, immunohistochemistry) PMID:25575566; (TS28, western) PMID:31519886; 2 more
- Ripk4: (TS28, RT-PCR) PMID:12466854
- Ripor1: (TS28, RT-PCR) PMID:15537664
- Ripor2: (TS23, RT-PCR) PMID:24958875; (TS28, RT-PCR) PMID:24958875
- Ripply3: (TS22, RNA in situ) PMID:12466854; (TS28, RT-PCR) PMID:12466854
- Rit1: (TS22, western) PMID:35904492
- Rlf: (TS22, western) PMID:25857663; (TS27, western) PMID:25857663; 1 more
- Rlim: (TS28, northern) PMID:11013082
- Rln1: (TS28, knock-in reporter) PMID:24194600
- Rmc1: (TS28, northern) PMID:9211850
- Rmp64: (TS28, knock-in reporter) PMID:24194600
- Rn7sk: (TS28, RT-PCR) PMID:29091296
- Rnaseh2b (ribonuclease H2, subunit B): (TS23, RNA in situ) PMID:21267068
- Rnaset2a: (TS22, RNA in situ) PMID:14681479
- Rnaset2b: (TS22, RNA in situ) PMID:14681479
- Rnd3: (TS28, RT-PCR) PMID:23630292
- Rnf10: (TS28, knock-in reporter) PMID:24194600; (TS20, knock-in reporter) PMID:24194600
- Rnf11: (TS28, RT-PCR) PMID:21574244; (TS22, RNA in situ) PMID:14681479; 2 more
- Rnf121: (TS28, knock-in reporter) PMID:24194600
- Rnf123: (TS23, RNA in situ) PMID:21267068
- Rnf128: (TS22, RNA in situ) PMID:14681479
- Rnf13 (ring finger protein 13): (TS24, RT-PCR) PMID:19292867; (TS28, RT-PCR) PMID:19292867; 2 more
- Rnf141: (TS28, northern) PMID:12804569
- Rnf149: (TS22, RNA in situ) PMID:14681479
- Rnf166: (TS28, western) PMID:33130818; (TS28, RT-PCR) PMID:33130818
- Rnf167: (TS24, RNA in situ) PMID:15226823
- Rnf186: (TS28, knock-in reporter) PMID:24194600
- Rnf25: (TS28, knock-in reporter) PMID:24194600
- Rnf31: (TS28, western) PMID:14678832; (TS28, RT-PCR) PMID:11345588; 2 more
- Rnf4: (TS28, northern) PMID:10849425; (TS23, RNA in situ) PMID:20696907; 2 more
- Rngtt: (TS28, northern) PMID:9371772
- Rnu6atac: (TS22, northern) PMID:30552326; (TS27, northern) PMID:30552326; 2 more
- Robo1: (TS21, RT-PCR) PMID:12123796; (TS24, RT-PCR) PMID:12123796; 5 more
- Robo3: (TS19, western) PMID:10049565
- Rock1: (TS28, RT-PCR) PMID:17606625; (TS28, northern) PMID:17606625; 1 more
- Rock2: (TS28, northern) PMID:17606625; (TS28, northern) PMID:8772201; 1 more
- Rogdi: (TS22, RNA in situ) PMID:38172607; (TS28, RT-PCR) PMID:11740862; 1 more
- Ropn1l: (TS28, RT-PCR) PMID:8842733
- Ror1 (receptor tyrosine kinase-like orphan receptor 1): (TS22, RNA in situ) PMID:14681479; (TS27, RT-PCR) PMID:27162350
- Rora: (TS28, RT-PCR); (TS28, northern) PMID:7838156
- Rp1l1: (TS24, RNA in situ) PMID:15226823
- Rp2: (TS28, northern) PMID:9697692
- Rpe (ribulose-5-phosphate-3-epimerase): (TS25, RT-PCR) PMID:27215380
- Rpgr: (TS28, northern) PMID:9677393
- Rpgrip1l: (TS28, RT-PCR) PMID:18256137
- Rpia: (TS22, RNA in situ) PMID:14681479; (TS25, RT-PCR) PMID:27215380
- Rpl10a: (TS21, northern) PMID:7609734; (TS25, northern) PMID:7609734; 2 more
- Rpl15: (TS24, RNA in situ) PMID:15226823
- Rpl28: (TS28, northern) PMID:7515017
- Rpl29: (TS26, RNA in situ) PMID:10964519; (TS28, northern) PMID:8224911
- Rpl5 (ribosomal protein L5): (TS28, northern) PMID:12051830
- Rpl6: (TS27, northern) PMID:7537974; (TS25, northern) PMID:7537974; 2 more
- Rpl7: (TS24, northern) PMID:7789316; (TS28, northern) PMID:7789316
- Rplp0: (TS28, RT-PCR) PMID:15765518; (TS28, northern) PMID:8787747
- Rpn1: (TS22, RNA in situ) PMID:14681479
- Rpn2: (TS22, RNA in situ) PMID:14681479
- Rpp14: (TS22, RNA in situ) PMID:14681479
- Rpp25: (TS22, RNA in situ) PMID:14681479
- Rpp30: (TS23, RNA in situ) PMID:21267068
- Rprd1b: (TS28, immunohistochemistry) PMID:22264791; (TS28, western) PMID:22264791
- Rps18: (TS20, knock-in reporter) PMID:9784405; (TS28, RT-PCR) PMID:15112104
- Rps2: (TS28, northern) PMID:3405219
- Rps27l: (TS23, RNA in situ) PMID:21267068
- Rps28: (TS28, RT-PCR) PMID:15112104; (TS17, knock-in reporter) PMID:9784405; 1 more
- Rps29: (TS28, RT-PCR)
- Rps4x: (TS28, RT-PCR)
- Rps5: (TS28, RT-PCR) PMID:12466854
- Rps6: (TS28, RT-PCR) PMID:15939374
- Rps6ka6: (TS19, RNA in situ) PMID:12711546
- Rps6kb1: (TS20, western) PMID:26166573
- Rpsa: (TS23, western) PMID:19865483; (TS27, western) PMID:19865483; 3 more
- Rr562: (TS21, RNA in situ) PMID:11874916
- Rr563: (TS21, RNA in situ) PMID:11874916
- Rrad: (TS28, northern) PMID:16221735
- Rras: (TS28, RT-PCR)
- Rras2: (TS28, RT-PCR) PMID:22535521
- Rrbp1: (TS28, northern) PMID:11167022
- Rrm1: (TS22, RNA in situ) PMID:14681479
- Rrm2 (ribonucleotide reductase M2): (TS22, RNA in situ) PMID:14681479; (TS23, RNA in situ) PMID:21267068
- Rrm2b: (TS22, RNA in situ) PMID:14681479
- Rrp1: (TS28, RT-PCR) PMID:12466854
- Rrp1b: (TS22, RNA in situ) PMID:12466854; (TS28, RT-PCR) PMID:12466854
- Rrp8: (TS28, knock-in reporter) PMID:24194600
- Rsad1: (TS28, knock-in reporter) PMID:24194600
- Rsad2: (TS25, RT-PCR) PMID:23132945
- Rsl1d1: (TS28, northern) PMID:17158916
- Rsph1: (TS28, RT-PCR) PMID:12466854
- Rspo1: (TS28, northern) PMID:14732490
- Rspo3: (TS23, RNA in situ) PMID:21267068
- Rtbdn: (TS24, RNA in situ) PMID:15226823
- Rtcb: (TS28, RT-PCR) PMID:36178098
- Rtkn: (TS28, RT-PCR)
- Rtkn2: (TS28, RT-PCR) PMID:11740862
- Rtl1: (TS28, northern) PMID:19194500; (TS22, RT-PCR) PMID:15716091; 2 more
- Rtl3: (TS28, RT-PCR) PMID:15716091; (TS22, RT-PCR) PMID:15716091
- Rtl4: (TS22, RT-PCR) PMID:15716091; (TS22, RT-PCR) PMID:26402067; 1 more
- Rtl5 (retrotransposon Gag like 5): (TS22, RT-PCR) PMID:15716091; (TS28, RT-PCR) PMID:15716091
- Rtl6: (TS28, RT-PCR) PMID:36162816; (TS28, RT-PCR) PMID:15716091; 3 more
- Rtl9: (TS28, RT-PCR) PMID:15716091
- Rtn3: (TS28, northern) PMID:11990451
- Rtn4ip1: (TS28, knock-in reporter) PMID:24194600
- Rtn4r (reticulon 4 receptor): (TS28, RT-PCR) PMID:14614146
- Rufy1: (TS27, western) PMID:24720729
- Rufy2: (TS27, western) PMID:24720729
- Rufy3: (TS28, knock-in reporter) PMID:24194600
- Rufy4: (TS27, western) PMID:24720729
- Runx1: (TS22, western) PMID:29866654; (TS22, RNA in situ) PMID:14681479; 17 more
- Runx1t1: (TS22, RNA in situ) PMID:14681479
- Runx2: (TS26, RT-PCR) PMID:9182763; (TS28, northern) PMID:20025746; 2 more
- Runx3: (TS19, western) PMID:29047338; (TS28, immunohistochemistry) PMID:15514019; 4 more
- Ruvbl1: (TS17, RNA in situ) PMID:20059953; (TS17, RNA in situ) PMID:24146773; 2 more
- Rwdd2b: (TS20, RNA in situ) PMID:10729227; (TS28, RT-PCR) PMID:10729227; 3 more
- Rxra: (TS20, RT-PCR) PMID:19737349; (TS20, immunohistochemistry) PMID:18028902; 7 more
- Rxrb: (TS27, RT-PCR) PMID:19737349; (TS28, RT-PCR) PMID:15112104; 5 more
- Rxrg: (TS24, RT-PCR) PMID:19737349; (TS26, RT-PCR) PMID:19737349; 5 more
- Rybp: (TS28, northern) PMID:26110923
- Ryk: (TS28, northern) PMID:1334548; (TS28, northern) PMID:8346215; 6 more
- Ryr2: (TS22, RNA in situ) PMID:9986730; (TS24, RNA in situ) PMID:9986730; 1 more
- Ryr3: (TS28, RT-PCR) PMID:11860456; (TS28, RT-PCR) PMID:8898078
- S100a1: (TS21, RNA in situ) PMID:41155247
- S100a10 (S100 calcium binding protein A10 (calpactin)): (TS21, RNA in situ) PMID:41155247; (TS22, RNA in situ) PMID:14681479
- S100a6 (S100 calcium binding protein A6 (calcyclin)): (TS28, knock-in reporter) PMID:24194600
- S100a8: (TS20, RNA in situ) PMID:22016186; (TS22, RNA in situ) PMID:12640137; 2 more
- S100a9: (TS21, RNA in situ) PMID:22016186; (TS19, RNA in situ) PMID:10381505
- S100b: (TS24, immunohistochemistry) PMID:19679874; (TS28, western) PMID:24239551; 1 more
- S1pr1: (TS24, RNA in situ) PMID:9226368; (TS28, northern) PMID:9226368; 3 more
- S1pr2: (TS28, northern) PMID:11443127; (TS28, northern) PMID:9931453; 1 more
- S1pr3: (TS28, northern) PMID:9931453; (TS28, northern) PMID:12401212
- S1pr4: (TS28, RT-PCR)
- S1pr5: (TS19, RNA in situ) PMID:18924241; (TS28, northern) PMID:12401212
- Saa: (TS28, northern) PMID:10982846
- Saa1: (TS28, RNA in situ) PMID:9030885; (TS28, RT-PCR) PMID:19015308
- Saa2: (TS28, RT-PCR) PMID:19015308; (TS22, immunohistochemistry) PMID:19321596
- Saa3: (TS28, knock-in reporter) PMID:24194600; (TS28, RT-PCR) PMID:19015308
- Sac3d1: (TS28, northern) PMID:18838617
- Sacm1l: (TS28, knock-in reporter) PMID:24194600
- Safb: (TS28, RT-PCR) PMID:15798188
- Sall1: (TS28, northern) PMID:10965108; (TS28, RNase protection) PMID:11231076
- Samd1: (TS22, RT-PCR) PMID:36810619; (TS26, RT-PCR) PMID:36810619; 2 more
- Samd7: (TS24, RNA in situ) PMID:15226823
- Samd9l: (TS28, RT-PCR) PMID:21412262; (TS28, knock-in reporter) PMID:21412262
- Sapcd2 (suppressor APC domain containing 2): (TS20, RNA in situ) PMID:15567712
- Sar1a: (TS24, RNA in situ) PMID:15226823
- Sardh: (TS18, RT-PCR) PMID:34702858; (TS28, RT-PCR) PMID:34702858; 4 more
- Sars1: (TS28, knock-in reporter) PMID:24194600
- Sars2: (TS22, RNA in situ) PMID:14681479
- Sart1 (squamous cell carcinoma antigen recognized by T cells 1): (TS28, knock-in reporter) PMID:24194600
- Sart3: (TS24, northern) PMID:10761712; (TS26, northern) PMID:10761712; 3 more
- Sat1: (TS19, western) PMID:19865483; (TS27, western) PMID:19865483; 3 more
- Sav1: (TS28, northern) PMID:11027580
- Sbds: (TS28, northern) PMID:16914746; (TS28, western) PMID:16914746
- Sbno1: (TS28, RT-PCR) PMID:17045962
- Scaf4 (SR-related CTD-associated factor 4): (TS28, RT-PCR) PMID:12466854; (TS22, RNA in situ) PMID:14681479; 1 more
- Scamp5: (TS28, knock-in reporter) PMID:24194600
- Scap: (TS28, RT-PCR) PMID:14662765
- Scara5: (TS28, northern) PMID:23499552; (TS19, immunohistochemistry) PMID:40468068; 1 more
- Scarb1: (TS28, knock-in reporter) PMID:24194600; (TS28, RT-PCR) PMID:15265030; 1 more
- Scarb2: (TS24, RNA in situ) PMID:15226823
- Scd1 (stearoyl-Coenzyme A desaturase 1): (TS28, RT-PCR) PMID:14662765; (TS27, RT-PCR) PMID:14668353; 1 more
- Scd2: (TS20, RT-PCR) PMID:19998061; (TS19, RT-PCR) PMID:19998061; 2 more
- Scgn: (TS28, RT-PCR) PMID:24506885
- Scin: (TS27, western) PMID:9819354; (TS25, western) PMID:9819354; 1 more
- Scly: (TS22, RNA in situ) PMID:14681479
- Scmh1: (TS28, northern) PMID:10653359
- Scn11a: (TS28, RT-PCR)
- Scn8a: (TS28, RT-PCR) PMID:9295353
- Scnn1a: (TS28, northern) PMID:9284273
- Sco1: (TS28, northern) PMID:20864674; (TS28, immunohistochemistry) PMID:20864674
- Sco2: (TS28, northern) PMID:20864674; (TS28, immunohistochemistry) PMID:20864674
- Scp2: (TS26, northern) PMID:11171065; (TS22, northern) PMID:11171065; 3 more
- Scpep1: (TS23, immunohistochemistry) PMID:16461364; (TS28, immunohistochemistry) PMID:16461364; 2 more
- Scube3: (TS19, RNA in situ) PMID:17258941
- Scx: (TS21, RT-PCR) PMID:16971476
- Sdc1: (TS22, immunohistochemistry) PMID:7867507; (TS20, immunohistochemistry) PMID:7867507; 1 more
- Sdc2: (TS28, northern) PMID:8187643; (TS28, northern) PMID:7812048
- Sdc3: (TS28, northern) PMID:7812048
- Sdc4: (TS28, knock-in reporter) PMID:24194600; (TS28, northern) PMID:7812048
- Sdcbp (syndecan binding protein): (TS24, immunohistochemistry) PMID:23180153; (TS26, immunohistochemistry) PMID:23180153; 2 more
- Sdf4: (TS28, RT-PCR)
- Sdha: (TS22, RNA in situ) PMID:17626619; (TS22, RNA in situ) PMID:14681479; 3 more
- Sdhb: (TS22, RNA in situ) PMID:17626619; (TS22, RNA in situ) PMID:14681479; 6 more
- Sdhc: (TS25, RT-PCR) PMID:27215380; (TS22, RNA in situ) PMID:14681479; 1 more
- Sdhd: (TS25, RT-PCR) PMID:27215380; (TS28, RT-PCR) PMID:15939374; 2 more
- Sdk1: (TS25, northern) PMID:15213259
- Sdk2: (TS25, northern) PMID:15213259
- Sdr42e1: (TS23, RNA in situ) PMID:21267068
- Sdr9c7: (TS28, northern) PMID:12234675
- Sds: (TS28, RT-PCR) PMID:15757516; (TS26, RT-PCR) PMID:21824517; 1 more
- Sdsl: (TS28, RT-PCR) PMID:15757516
- Sebox: (TS28, northern) PMID:10922053; (TS28, RT-PCR) PMID:22805237; 1 more
- Sec11a: (TS22, RNA in situ) PMID:14681479
- Sec11c: (TS22, RNA in situ) PMID:14681479
- Sel1l (sel-1 suppressor of lin-12-like (C. elegans)): (TS28, northern) PMID:9858735
- Selenbp1: (TS23, RNA in situ) PMID:21267068
- Selenbp2: (TS23, RNA in situ) PMID:21267068
- Selenoh: (TS28, northern) PMID:17337453
- Selenon: (TS27, RT-PCR) PMID:19698141; (TS28, RT-PCR) PMID:19698141; 3 more
- Selenop: (TS22, RNA in situ) PMID:18956332; (TS25, RNA in situ) PMID:18956332; 10 more
- Selp (selectin, platelet): (TS20, immunohistochemistry) PMID:9376320; (TS22, immunohistochemistry) PMID:9376320; 3 more
- Sem1: (TS24, RNA in situ) PMID:15226823; (TS28, RT-PCR)
- Sema3a: (TS28, RT-PCR) PMID:25839327; (TS22, RNA in situ) PMID:14681479
- Sema3c: (TS28, RT-PCR) PMID:25839327
- Sema3d: (TS28, RT-PCR) PMID:25839327
- Sema3e: (TS28, RT-PCR) PMID:25839327
- Sema3f: (TS28, northern) PMID:9875739
- Sema4c: (TS27, northern) PMID:7656991
- Sema4g: (TS24, RNA in situ) PMID:15226823; (TS22, RNA in situ) PMID:10495281; 3 more
- Sema5a: (TS28, RT-PCR); (TS28, knock-in reporter); 2 more
- Sema6b (sema domain, transmembrane domain (TM), and cytoplasmic domain, (semaphorin) 6B): (TS28, northern) PMID:9361278
- Sema6c: (TS28, knock-in reporter); (TS28, RT-PCR)
- Sema6d: (TS28, northern) PMID:14715272
- Sephs2: (TS19, northern) PMID:8986768; (TS28, northern) PMID:8986768; 2 more
- Septin5: (TS22, RNA in situ) PMID:14681479; (TS28, RT-PCR) PMID:14614146
- Septin7: (TS22, RNA in situ) PMID:14681479
- Septin9 (septin 9): (TS28, northern) PMID:12039034; (TS28, northern) PMID:10666245
- Serf2: (TS28, RT-PCR) PMID:37130781; (TS28, western) PMID:37130781
- Serpina1: (TS28, RT-PCR) PMID:18478268; (TS26, RT-PCR) PMID:18478268; 5 more
- Serpina3k: (TS28, northern) PMID:9611252; (TS28, northern) PMID:7504460; 1 more
- Serpina4-ps1: (TS26, northern) PMID:9611252
- Serpina6: (TS28, northern) PMID:10509797; (TS26, northern) PMID:10509797; 1 more
- Serpinb11: (TS28, RT-PCR) PMID:17562709
- Serpinb1b: (TS23, RNA in situ) PMID:21267068
- Serpinb2: (TS23, RT-PCR) PMID:8902998; (TS28, RT-PCR) PMID:8902998; 1 more
- Serpinb6a: (TS23, RT-PCR) PMID:7608171; (TS28, RT-PCR) PMID:7608171
- Serpinb9: (TS28, northern) PMID:9182575
- Serpinc1: (TS28, RT-PCR) PMID:11154109; (TS22, western) PMID:11018075; 1 more
- Serpind1: (TS23, RNA in situ) PMID:21267068
- Serpine1: (TS28, RT-PCR) PMID:11154109
- Serpine2: (TS23, RNA in situ) PMID:21267068; (TS22, immunohistochemistry) PMID:8306878; 1 more
- Serpinf1: (TS20, RNA in situ) PMID:15020256; (TS22, RNA in situ) PMID:14681479; 1 more
- Serpinf2 (serine (or cysteine) peptidase inhibitor, clade F, member 2): (TS28, RT-PCR) PMID:11154109
- Sesn1: (TS28, knock-in reporter) PMID:24194600
- Set: (TS17, RNA in situ) PMID:10847589; (TS28, northern) PMID:1630450; 1 more
- Setd1a: (TS22, RNA in situ) PMID:14681479
- Setd4: (TS22, RNA in situ) PMID:12466854; (TS28, RT-PCR) PMID:12466854
- Setd5: (TS28, RT-PCR) PMID:24562769
- Setmar: (TS22, RNA in situ) PMID:14681479
- Sez6: (TS28, RT-PCR) PMID:9073173
- Sf3a2: (TS28, RT-PCR) PMID:11602354; (TS28, RNase protection) PMID:8541848
- Sf3a3: (TS28, RT-PCR) PMID:21283520; (TS23, RT-PCR) PMID:21283520
- Sf3b1: (TS28, northern) PMID:11252167
- Sf3b4: (TS28, northern) PMID:9097020
- Sfi1: (TS23, RNA in situ) PMID:21267068
- Sfmbt1: (TS26, northern) PMID:10806358; (TS28, northern) PMID:10806358
- Sfmbt2: (TS28, RT-PCR) PMID:17302988
- Sfn: (TS28, RT-PCR) PMID:21574244; (TS22, RNA in situ) PMID:14681479
- Sfrp1: (TS22, RT-PCR) PMID:19562671; (TS26, RT-PCR) PMID:19562671; 4 more
- Sfrp2: (TS20, RT-PCR) PMID:19562671; (TS22, RT-PCR) PMID:19562671
- Sfrp4: (TS22, RT-PCR) PMID:19562671; (TS28, RT-PCR) PMID:19562671; 4 more
- Sfrp5: (TS26, RT-PCR) PMID:19562671; (TS28, RT-PCR) PMID:19562671; 4 more
- Sfta3: (TS28, RT-PCR) PMID:24939938; (TS20, RT-PCR) PMID:24939938
- Sfxn1: (TS28, knock-in reporter) PMID:24194600
- Sgce: (TS28, northern) PMID:10757814
- Sgk1: (TS24, RNA in situ) PMID:11335130
- Sgk3: (TS22, RNA in situ) PMID:14681479
- Sgms2: (TS28, RT-PCR) PMID:31202927
- Sgo1: (TS28, immunohistochemistry) PMID:28748208; (TS22, RNA in situ) PMID:14681479; 1 more
- Sgpl1 (sphingosine phosphate lyase 1): (TS23, immunohistochemistry) PMID:23041657; (TS20, immunohistochemistry) PMID:23041657; 2 more
- Sgpp1: (TS22, RNA in situ) PMID:14681479
- Sgsm2: (TS28, northern) PMID:17509819
- Sgsm3 (small G protein signaling modulator 3): (TS28, northern) PMID:17509819
- Sh2b3: (TS22, RT-PCR) PMID:14612394
- Sh2d7: (TS28, knock-in reporter) PMID:24194600
- Sh3bgr: (TS28, RT-PCR) PMID:12466854
- Sh3gl1: (TS28, northern) PMID:10816441
- Sh3pxd2a: (TS28, northern) PMID:9687503
- Sh3pxd2b: (TS19, RNA in situ) PMID:20059953
- Shc1: (TS28, RT-PCR) PMID:21117147; (TS24, immunohistochemistry) PMID:21117147; 1 more
- Shc2: (TS24, immunohistochemistry) PMID:21117147; (TS28, RT-PCR) PMID:21117147
- Shc3: (TS24, immunohistochemistry) PMID:21117147; (TS28, RT-PCR) PMID:21117147
- Shc4 (SHC (Src homology 2 domain containing) family, member 4): (TS24, RNA in situ) PMID:22948967; (TS28, RT-PCR) PMID:21117147; 1 more
- Shh: (TS20, RT-PCR) PMID:19559697; (TS27, RT-PCR) PMID:19559697; 2 more
- Shmt1: (TS28, knock-in reporter) PMID:24194600; (TS27, RT-PCR) PMID:34702858; 5 more
- Shmt2: (TS23, RT-PCR) PMID:34702858; (TS28, RT-PCR) PMID:34702858; 8 more
- Shox2 (SHOX homeobox 2): (TS28, northern) PMID:8855241
- Shroom2: (TS28, immunohistochemistry) PMID:17666436
- Shroom4: (TS28, RT-PCR) PMID:16249884
- Siae: (TS19, northern) PMID:8662838; (TS23, northern) PMID:8662838; 1 more
- Siah1a: (TS28, northern) PMID:8404535
- Siah1b: (TS22, RNA in situ) PMID:14681479
- Siah2: (TS28, northern) PMID:8404535
- Siglece: (TS28, northern) PMID:11171044
- Siglecg: (TS24, RT-PCR) PMID:22496360
- Siglech: (TS25, RT-PCR) PMID:24591644
- Sigmar1: (TS28, northern) PMID:14622179
- Sik1: (TS28, RT-PCR) PMID:12466854; (TS22, RNA in situ) PMID:14681479; 1 more
- Sim2: (TS17, RT-PCR) PMID:19998061; (TS19, RT-PCR) PMID:19998061; 1 more
- Sin3a: (TS19, RNA in situ) PMID:10734093
- Sipa1: (TS28, northern) PMID:7799964; (TS26, northern) PMID:7799964
- Sirt1: (TS28, western) PMID:21054562; (TS27, immunohistochemistry) PMID:21054562; 9 more
- Sirt2: (TS28, western) PMID:21791548
- Sirt3: (TS25, RT-PCR) PMID:33006225; (TS28, knock-in reporter) PMID:24194600
- Sirt6: (TS28, western) PMID:15795229; (TS25, RT-PCR) PMID:33006225; 1 more
- Sirt7: (TS28, northern) PMID:16618798; (TS28, western) PMID:16618798
- Six3: (TS28, RT-PCR) PMID:15703187
- Six3os1: (TS28, RT-PCR) PMID:15703187
- Six5 (sine oculis-related homeobox 5): (TS20, RT-PCR) PMID:9158137; (TS28, RT-PCR) PMID:9158137
- Six6 (sine oculis-related homeobox 6): (TS28, RT-PCR) PMID:15703187
- Skil: (TS28, RT-PCR) PMID:22767605
- Skint10: (TS28, RT-PCR) PMID:18408721
- Skint11: (TS28, RT-PCR) PMID:18408721
- Skint2: (TS28, RT-PCR) PMID:18408721
- Skint3: (TS28, RT-PCR) PMID:18408721
- Skint4: (TS28, RT-PCR) PMID:18408721
- Skint5: (TS28, RT-PCR) PMID:18408721
- Skint6: (TS28, RT-PCR) PMID:18408721
- Skint7: (TS28, RT-PCR) PMID:18408721
- Skint8: (TS28, RT-PCR) PMID:18408721
- Skint9: (TS28, RT-PCR) PMID:18408721
- Skp1: (TS19, RT-PCR) PMID:9021147
- Sla: (TS28, northern) PMID:7543898; (TS22, RNA in situ) PMID:14681479; 2 more
- Slain1: (TS28, RT-PCR) PMID:20563991; (TS28, RT-PCR) PMID:16546155; 1 more
- Slbp: (TS28, RT-PCR) PMID:26159997
- Slc10a1: (TS28, RT-PCR) PMID:26222436; (TS28, RT-PCR) PMID:22454430; 2 more
- Slc11a1: (TS28, RT-PCR)
- Slc11a2: (TS17, western) PMID:40468068; (TS28, RT-PCR) PMID:8661115
- Slc12a4: (TS28, RT-PCR) PMID:15537664
- Slc13a1 (solute carrier family 13 (sodium/sulfate symporters), member 1): (TS28, RT-PCR) PMID:31202927
- Slc13a3: (TS28, northern) PMID:11870364; (TS22, northern) PMID:11870364
- Slc14a1: (TS23, RNA in situ) PMID:21267068; (TS22, RNA in situ) PMID:14681479
- Slc16a1: (TS22, RNA in situ) PMID:14681479
- Slc16a10: (TS26, RT-PCR) PMID:23696569; (TS27, RT-PCR) PMID:23696569
- Slc16a12: (TS23, RNA in situ) PMID:21267068
- Slc16a2 (solute carrier family 16 (monocarboxylic acid transporters), member 2): (TS28, northern) PMID:9545634; (TS28, western) PMID:21264952
- Slc16a3: (TS22, RNA in situ) PMID:14681479; (TS28, RT-PCR) PMID:31202927
- Slc16a6: (TS22, RNA in situ) PMID:14681479
- Slc17a3: (TS23, RNA in situ) PMID:21267068
- Slc17a4: (TS28, RT-PCR) PMID:24506885
- Slc17a5: (TS23, immunohistochemistry) PMID:16023578; (TS24, immunohistochemistry) PMID:16023578; 2 more
- Slc18a1: (TS28, RT-PCR)
- Slc19a1: (TS28, western) PMID:27122634; (TS22, RNA in situ) PMID:12466854; 2 more
- Slc19a2: (TS28, RT-PCR) PMID:12031504; (TS28, northern) PMID:12031504
- Slc1a2: (TS28, RT-PCR)
- Slc1a3 (solute carrier family 1 (glial high affinity glutamate transporter), member 3): (TS28, RT-PCR) PMID:8601800
- Slc1a4 (solute carrier family 1 (glutamate/neutral amino acid transporter), member 4): (TS28, RT-PCR) PMID:15631009; (TS28, immunohistochemistry) PMID:15631009; 2 more
- Slc1a5: (TS22, RNA in situ) PMID:14681479
- Slc20a1: (TS22, RNA in situ) PMID:14681479; (TS23, RNA in situ) PMID:21267068
- Slc20a2: (TS23, RT-PCR) PMID:8754824; (TS22, RT-PCR) PMID:8754824
- Slc22a1: (TS27, RT-PCR) PMID:22454430; (TS28, northern) PMID:8854860; 5 more
- Slc22a2: (TS28, RT-PCR) PMID:11641723
- Slc22a21: (TS28, RT-PCR) PMID:11010964
- Slc22a26: (TS28, RT-PCR) PMID:19417012
- Slc22a27: (TS28, RT-PCR) PMID:19417012
- Slc22a28: (TS28, RT-PCR) PMID:19417012
- Slc22a29: (TS28, RT-PCR) PMID:19417012
- Slc22a30: (TS28, RT-PCR) PMID:19417012
- Slc22a4: (TS28, RT-PCR) PMID:11010964; (TS28, RT-PCR) PMID:22454430; 5 more
- Slc22a5: (TS27, RT-PCR) PMID:22454430; (TS28, RT-PCR) PMID:11010964; 3 more
- Slc22a8: (TS28, RT-PCR) PMID:19417012
- Slc23a1: (TS27, RT-PCR) PMID:33549889; (TS22, RNA in situ) PMID:14681479; 3 more
- Slc23a2: (TS28, western) PMID:22001929; (TS28, RT-PCR) PMID:22001929; 9 more
- Slc23a3: (TS28, RT-PCR)
- Slc24a5: (TS23, RNA in situ) PMID:21267068
- Slc25a1: (TS26, western) PMID:31959914; (TS28, RT-PCR) PMID:14614146; 2 more
- Slc25a13: (TS28, northern) PMID:10610724; (TS21, RNA in situ) PMID:10610724; 1 more
- Slc25a15: (TS23, RNA in situ) PMID:21267068
- Slc25a21: (TS22, RNA in situ) PMID:14681479; (TS28, RT-PCR) PMID:19825180
- Slc25a22: (TS22, RNA in situ) PMID:14681479
- Slc25a25: (TS28, knock-in reporter) PMID:24194600
- Slc25a28: (TS28, northern) PMID:16511496
- Slc25a3: (TS28, RT-PCR) PMID:25313962; (TS24, RT-PCR) PMID:25313962; 1 more
- Slc25a33: (TS24, RNA in situ) PMID:15226823
- Slc25a37 (solute carrier family 25, member 37): (TS28, northern) PMID:16511496; (TS23, RNA in situ) PMID:21267068; 3 more
- Slc25a39: (TS23, RNA in situ) PMID:21267068
- Slc25a4: (TS28, northern) PMID:9207786; (TS28, western) PMID:20436477; 1 more
- Slc25a45: (TS22, RNA in situ) PMID:14681479
- Slc25a47: (TS28, knock-in reporter) PMID:24194600
- Slc25a5: (TS28, RT-PCR) PMID:25031318; (TS28, western) PMID:9207786; 4 more
- Slc26a1: (TS22, RNA in situ) PMID:14681479
- Slc26a2: (TS28, RT-PCR)
- Slc26a7: (TS22, RNA in situ) PMID:14681479
- Slc27a1: (TS28, northern) PMID:9671728
- Slc27a2 (solute carrier family 27 (fatty acid transporter), member 2): (TS28, northern) PMID:9671728; (TS28, northern) PMID:9559670; 2 more
- Slc27a3: (TS28, northern) PMID:9671728
- Slc27a4: (TS28, northern) PMID:9671728
- Slc27a5 (solute carrier family 27 (fatty acid transporter), member 5): (TS28, northern) PMID:9671728
- Slc29a1: (TS23, RNA in situ) PMID:21267068; (TS28, northern) PMID:11027664; 1 more
- Slc2a1: (TS28, RT-PCR) PMID:21574244; (TS28, RT-PCR)
- Slc2a2: (TS28, knock-in reporter) PMID:24194600; (TS17, RNA in situ) PMID:1289053
- Slc2a3: (TS21, RNA in situ) PMID:10965149
- Slc2a4: (TS22, RNA in situ) PMID:14681479
- Slc2a8 (solute carrier family 2, (facilitated glucose transporter), member 8): (TS28, immunohistochemistry) PMID:12697674; (TS28, northern) PMID:10860996; 8 more
- Slc2a9 (solute carrier family 2 (facilitated glucose transporter), member 9): (TS28, northern) PMID:14657010
- Slc30a1: (TS22, RNA in situ) PMID:14681479; (TS28, northern) PMID:10952993
- Slc31a1: (TS28, RNA in situ) PMID:11391004; (TS27, western) PMID:28973536; 3 more
- Slc32a1: (TS22, RNA in situ) PMID:14681479
- Slc33a1: (TS28, northern) PMID:10570973
- Slc35a1 (solute carrier family 35 (CMP-sialic acid transporter), member 1): (TS28, northern) PMID:10578063
- Slc35a2: (TS28, northern) PMID:10578063
- Slc35c1: (TS22, RNA in situ) PMID:14681479
- Slc35h1 (solute carrier family 35 member H1): (TS22, RNA in situ) PMID:14681479
- Slc36a2: (TS23, RNA in situ) PMID:21267068; (TS22, RNA in situ) PMID:14681479
- Slc37a4 (solute carrier family 37 (glucose-6-phosphate transporter), member 4): (TS27, northern) PMID:9822626; (TS24, northern) PMID:9822626; 6 more
- Slc38a1: (TS19, RT-PCR) PMID:31570606; (TS26, RT-PCR) PMID:31570606; 1 more
- Slc38a10: (TS22, RNA in situ) PMID:14681479
- Slc38a2: (TS26, RT-PCR) PMID:31570606; (TS21, RT-PCR) PMID:31570606; 2 more
- Slc38a3: (TS24, RNA in situ) PMID:15226823
- Slc38a4 (solute carrier family 38, member 4): (TS21, RT-PCR) PMID:31570606; (TS23, RT-PCR) PMID:11820791; 4 more
- Slc39a1: (TS28, northern) PMID:14525987; (TS28, northern) PMID:16652366; 3 more
- Slc39a14: (TS28, northern) PMID:16652366
- Slc39a2: (TS28, RT-PCR) PMID:14525987; (TS28, RT-PCR) PMID:17506078
- Slc39a3: (TS28, northern) PMID:14525987; (TS28, northern) PMID:16652366
- Slc39a4: (TS22, RNA in situ) PMID:14681479; (TS28, northern) PMID:16652366
- Slc39a5: (TS27, RT-PCR) PMID:22260730; (TS25, RT-PCR) PMID:22260730; 4 more
- Slc39a7: (TS28, northern) PMID:16652366; (TS28, RT-PCR) PMID:15112104
- Slc39a8: (TS27, western) PMID:22563477; (TS27, RT-PCR) PMID:22563477; 1 more
- Slc3a2: (TS23, RNA in situ) PMID:21267068; (TS28, northern) PMID:21711689
- Slc40a1: (TS28, knock-in reporter); (TS28, knock-in reporter) PMID:24194600; 2 more
- Slc41a3: (TS22, RNA in situ) PMID:14681479
- Slc43a1: (TS23, RNA in situ) PMID:21267068; (TS22, RNA in situ) PMID:25872869; 1 more
- Slc43a3: (TS20, RNA in situ) PMID:11704567; (TS24, RNA in situ) PMID:11704567; 1 more
- Slc44a1: (TS23, RNA in situ) PMID:21267068
- Slc45a3: (TS28, knock-in reporter) PMID:24194600; (TS22, RNA in situ) PMID:14681479
- Slc46a3 (solute carrier family 46, member 3): (TS28, knock-in reporter) PMID:24194600
- Slc47a1: (TS28, RT-PCR) PMID:11161784; (TS22, RNA in situ) PMID:14681479
- Slc4a1: (TS26, RT-PCR) PMID:32023452; (TS23, RNA in situ) PMID:21267068; 7 more
